Organism: Rattus norvegicus
Source: Rat Genome Database disease ontology annotations
Evidence codes: ISO sequence orthology

Genes annotated directly (1):
- Hspb1 (heat shock protein family B (small) member 1): ISO from CTD; ISO from OMIM; ISO from ClinVar PMID:15122254

Disease: autosomal dominant distal hereditary motor neuronopathy 3
An autosomal dominant distal hereditary motor neuronopathy that has material basis in heterozygous mutation in the gene encoding heat-shock 27-kD protein-1 (HSPB1) on chromosome 7q11.23.
Identifier: DOID:0111207
Synonyms: DHMN2B; distal hereditary motor neuronopathy, Harding type IIB; distal hereditary motor neuronopathy type 2B; distal hereditary motor neuropathy, Harding type IIB; distal hereditary motor neuropathy type 2B; distal hereditary motor neuropathy, type IIB
Parent terms: is a autosomal dominant distal hereditary motor neuronopathy
